Organism: Rattus norvegicus
Source: Gene Ontology annotations
Aspect: biological process
Evidence codes: IDA direct assay; ISO sequence orthology

Genes annotated directly (3):
- Ace: involved in, ISO
- Ep300 (EP300 lysine acetyltransferase): involved in, IDA PMID:17495236
- Sucnr1 (succinate receptor 1): acts upstream of or within, ISO

GO term: regulation of angiotensin metabolic process
Any process that modulates the frequency, rate or extent of the chemical reactions and pathways involving angiotensin.
Identifier: GO:0060177
Synonyms: regulation of angiotensin metabolism
Parent terms: is a regulation of protein metabolic process
